GO term: molybdate ion export from vacuole
Species: Nakaseomyces glabratus CBS 138
Database: Gene Ontology annotations
Description: The directed movement of molybdate ions out of the vacuole.
Identifier: GO:0090414
Parent terms: is a molybdate ion transport; is a vacuolar transmembrane transport
Aspect: biological process
Evidence codes: IEA electronic annotation

Genes annotated directly (1):
- CAGL0H05533g: acts upstream of or within, IEA
